# elongin complex

Organism: Homo sapiens
Source: Harmonizome dataset COMPARTMENTS Text-mining Protein Localization Evidence Scores
Set type: cellular component
Association: protein-cellular component associations from automated text-mining of biomedical literature
Measurement: association by text-mining

A transcription elongation factor complex that suppresses RNA polymerase II pausing, and may act by promoting proper alignment of the 3'-end of nascent transcripts with the polymerase catalytic site. Consists of a transcriptionally active Elongin A subunit (abut 100 kDa)and two smaller Elongin B (about 18 kDa) and Elongin C (about 15 kDa)subunits. (Gene Ontology, GO_0070449)

Genes (79):
CUL5, ELOB, ELOA, CUL2, ELOC, VHL, RBX1, CISH, PRKN, ELL, ELOA2, LRRC41, VBP1, SKP1, ASB6, REXO1, ASB11, SOCS3, SOCS6, WSB1, ELOA3P, FBXO40, ASB1, MED26, SOCS2,
COMMD1, CDC34, SOCS1, ASB9, SOCS4, APOBEC3G, MRE11, CUL1, JAK2, ANK1, HOXB3, ASB2, PRAME, GTF2B, APOBEC3D, SOCS5, UBE2M, RNF31, HEY1, LIG4, RBCK1, HIF1A, TRIM72, TP53, IRS4,
CUL7, ITGA3, ROBO3, UBE2H, SPSB1, TRIM32, DDB1, MED23, CCT4, EPAS1, UBE2K, IRS2, ROBO2, UBE2S, ROBO1, PCGF2, TBP, JAK1, SGPL1, MUL1, LOXL1, TALDO1, POLR2A, RPN1, CUL4A,
FLNB, TRIM5, SFN, RRM1
